# regulation of extent of cell growth (GO:0061387)

Organism: Danio rerio
Source: FishEnrichr library GO Biological Process 2018
Set type: genes annotated to a Gene Ontology biological process

Genes (11):
- chrna1 (cholinergic receptor nicotinic alpha 1 subunit)
- clstn1 (calsyntenin 1)
- cxcl12a (C-X-C motif chemokine ligand 12a)
- cxcr4b (C-X-C motif chemokine receptor 4b)
- dcc (DCC netrin 1 receptor)
- ext2 (exostosin glycosyltransferase 2)
- extl3 (exostosin like glycosyltransferase 3)
- kif15 (kinesin family member 15)
- ntn1a (netrin 1a)
- ntn1b (netrin 1b)
- sema3d (sema domain, immunoglobulin domain (Ig), short basic domain, secreted, (semaphorin) 3D)
